Organism: Homo sapiens
Source: Harmonizome dataset GO Biological Process Annotations 2025
Set type: biological process
Association: gene-biological process associations from curated gene annotations
Measurement: association by literature curation

Genes (114):
APOA5, PITPNB, LYPLA1, ABCA12, SLCO2B1, SLC51A, SLCO1A2, TIPE3, CPTP, ABCB11, ABCG8, MFSD2A, SLC10A5, OSBPL2, SLC27A4, ABCA2, SLCO1B3, PITPNC1, TMEM41B, ABCA8, RBP1, ABCA4, FABP1, CERT1, PPARD,
SLC27A3, SLCO1B3-SLCO1B7, NPC2, VAPA, CEACAM1, GM2A, ABCC3, FABP2, SLC51B, PRELID1, PITPNA, AKR1C4, CRABP2, FABP7, SLC27A5, ATP8B1, CETP, GOT2, FABP4, LDLR, CLN3, ESYT1, NME4, NPC1, NPC1L1,
ABCG5, PLPPR4, OSBP, SLC10A2, ABCC4, SLCO1C1, CD36, SLCO2A1, OSBPL5, SCARB1, BLTP1, ABCA5, CHKA, PMP2, SPART, ABCA6, ABCA9, ABCA10, LBP, CLN8, ABCA3, SLC10A1, PRELID2, SLC25A17, PLEKHA8,
FABP6, MTTP, SLC10A3, GLTPD2, NR1H4, GLTP, ACSL1, SLC27A1, PITPNM1, SLC10A4, BLTP3B, SLC10A6, PRELID3A, TRIAP1, RIMBP2, ABCD3, CRABP1, MFSD2B, APOL2, TTPA, PLTP, ABCA13, APOA4, RBP7, SPNS2,
APOE, FABP5, RBP5, OSBPL8, ABCC11, SYCP2, SLCO1B1, ABCC2, PCTP, FABP3, LYN, PRELID3B, AKR1C1, FABP12

Gene list: lipid transport
The directed movement of lipids into, out of or within a cell, or between cells, by means of some agent such as a transporter or pore. Lipids are compounds soluble in an organic solvent but not, or sparingly, in an aqueous solvent. (Gene Ontology, GO_0006869)
Link: http://amigo.geneontology.org/amigo/term/GO:0006869
